Organism: Homo sapiens
Source: CellMarker 2.0
Tissue: Blood
Condition: Colon Cancer

Marker genes (2):
- CD4 (CD4 molecule): experiment (PMID 16405818)
- IL2RA (interleukin 2 receptor subunit alpha): reported as CD25; experiment (PMID 16405818)

Cell type: Regulatory T (Treg) cell, Blood, Colon Cancer
Cell Ontology: CL:0000815
Papers: [Dendritic cells reduce the number and function of CD4+CD25+ cells in cytokine-induced killer cells]. Zhonghua yi xue za zhi 2006 (PMID 16405818)
